Organism: Homo sapiens
Source: LncTarD

Positively regulated targets (1):
- SLC7A5 (solute carrier family 7 member 5): Lung cancer, ceRNA(miR-126), cell proliferation(+); PMID 34670194

Regulator (lncRNA or gene): PVTL5
